# First Myocardial Infarction

Organism: Homo sapiens
Source: Harmonizome dataset DisGeNET Gene-Disease Associations
Set type: disease
Association: gene-disease associations curated from genetic association studies
Measurement: genetic association by data aggregation from genome-wide association and other genetic association studies

Genes (17):
CPB2, NOS3, CD14, IL1RN, PLAT, MTHFR, F5, LDLR, ACE, PLG, PON1, LGALS3, IL6, VWF, F2, PON2, CARD8

Link: https://www.disgenet.org/browser/0/1/0/C1273976
